Organism: Homo sapiens
Source: PanelApp Australia gene panels (green: diagnostic grade; amber: borderline; red: low evidence) (part 1 of 2)

Genes on the panel (304):
- AARS2 (alanyl-tRNA synthetase 2, mitochondrial): green, (biallelic; Leukoencephalopathy, progressive, with ovarian failure, MIM# 615889) PMID:24808023 PMID:32775515
- ACR: red, (biallelic; spermatogenic failure MONDO:0004983) PMID:37004249
- ACTL7A: green, (biallelic; Spermatogenic failure 86, #MIM 620499) PMID:32923619 PMID:34727571
- ACTL9: green, (biallelic; Spermatogenic failure 53, MIM# 619258) PMID:33626338 PMID:38963606
- ACTRT1: red, (x-linked; Infertility disorder, MONDO:0005047, ACTRT1-related) PMID:34422805 PMID:39267058
- ACTRT3: green, (biallelic; Infertility disorder, MONDO:0005047, ACTRT3-related) PMID:42330090
- ADAD2: green, (biallelic; Spermatogenic failure, MONDO:0004983, ADAD2-related) PMID:39267058 PMID:37325547
- ADGB: green, (biallelic; Infertility disorder, MONDO:0005047, ADGB-related) PMID:38385883 PMID:36995441
- ADGRG2 (adhesion G protein-coupled receptor G2): green, (x-linked; congenital bilateral absence of vas deferens MONDO:0018801) PMID:15367682 PMID:27476656
- AGTPBP1: red, (monoallelic; Infertility disorder, MONDO:0005047, AGTPBP1-related) PMID:41160201 PMID:37937809
- AIRE (autoimmune regulator): green, (both monoallelic and biallelic; Autoimmune polyendocrinopathy syndrome, type I, with or without reversible metaphyseal dysplasia, MIM# 240300) PMID:39318439 PMID:38808199
- AK7: green, (biallelic; spermatogenic failure 27, MONDO:0054731) PMID:40376536 PMID:39285691
- AK9: green, (biallelic; spermatogenic failure MONDO:0004983) PMID:37713809
- AKAP3: amber, (biallelic; spermatogenic failure MONDO:0004983) PMID:35228300 PMID:31969357
- AMH: green, (biallelic; Persistent Mullerian duct syndrome, type I, MIM# 261550) PMID:2023927 PMID:1483695
- AMHR2: green, (biallelic; Persistent Mullerian duct syndrome, type I, MIM #261550) PMID:7493017 PMID:8872466
- ANAPC13: amber, (biallelic; Infertility disorder, MONDO:0005047, ANAPC13-related) PMID:41997520
- ANKRD31: green, (monoallelic; Premature ovarian failure, MONDO:0019852, ANKRD31-related) PMID:34794894 PMID:34257419
- ANOS1: green, (x-linked; Hypogonadotropic hypogonadism 1 with or without anosmia (Kallmann syndrome 1), MIM# 308700) PMID:40508017 PMID:40262549
- APBB1: amber, (monoallelic; Infertility disorder, MONDO:0005047, APBB1-related) PMID:40151319
- ARMC12: green, (biallelic; spermatogenic failure MONDO:0004983) PMID:35534203 PMID:33536340
- ARMC2: green, (biallelic; Spermatogenic failure 38, MIM#	618433) PMID:40158138 PMID:38492154
- ASB9: green, (x-linked; Infertility disorder, MONDO:0005047, ASB9-related) PMID:41730923
- ASIC5: red, (biallelic; Unexplained recurrent pregnancy loss)
- ASTL: green, (biallelic; Oocyte/zygote/embryo maturation arrest 11, MIM# 619643) PMID:34704130 PMID:37640117
- ATG4D (autophagy related 4D cysteine peptidase): amber, (biallelic; Spermatogenic failure 101, MIM#	621269) PMID:33988247
- AURKC: green, (biallelic; Spermatogenic failure 5, MIM #243060) PMID:17435757 PMID:19147683
- AXDND1: green, (biallelic; Spermatogenic failure, MONDO:0004983, AXDND1-related) PMID:40457935
- BCORL1: green, (x-linked; Spermatogenic failure, MONDO:0004983, BCORL1-related) PMID:38342987 PMID:32376790
- BLM: green, (biallelic; Bloom syndrome, MIM# 210900) PMID:34794894 PMID:29056561
- BMP15: green, (other; Ovarian dysgenesis 2, MIM# 300510; Premature ovarian failure 4, MIM# 300510) PMID:15136966 PMID:16508750
- BNC1 (basonuclin zinc finger protein 1): green, (both monoallelic and biallelic; Premature ovarian failure 16, MIM# 618723) PMID:32962729 PMID:30010909
- BRCA2: amber, (biallelic; Premature ovarian failure) PMID:32482800 PMID:30207912
- BRDT: amber, (biallelic; Spermatogenic failure MONDO:0004983) PMID:32469048 PMID:28199965
- BTG4 (BTG anti-proliferation factor 4): green, (biallelic; Oocyte/zygote/embryo maturation arrest 8, MIM# 619009) PMID:32502391 PMID:34647228
- C14orf39: green, (biallelic; Premature ovarian failure 18, MIM# 619203; Spermatogenic failure 52, MIM# 619202) PMID:33508233 PMID:34718620
- C1orf146: red, (biallelic; Infertility disorder, MONDO:0005047, C1orf146-related) PMID:40374915 PMID:37270785
- C4BPA: amber, (monoallelic; recurrent pregnancy loss susceptibility MONDO:0000144, C4BPA-related) PMID:23508668
- CAPS: amber, (biallelic; Recurrent pregnancy loss, susceptibility to, MONDO:0000144, CAPS-related) PMID:30339840
- CAPZA1: amber, (biallelic; Infertility disorder, MONDO:0005047) PMID:41858859
- CATSPER1: green, (biallelic; Spermatogenic failure 7, MIM# 612997) PMID:19344877 PMID:11595941
- CCDC146: green, (biallelic; spermatogenic failure MONDO:0004983) PMID:38441556 PMID:39245651
- CCDC174: green, (biallelic; Infertility disorder, MONDO:0005047, CCDC174-related) PMID:42120494
- CCDC188: green, (biallelic; Male infertility due to acephalic spermatozoa, MONDO:0035153) PMID:41004021
- CCDC89: amber, (biallelic; spermatogenic failure MONDO:0004983) PMID:40591933
- CCER1: green, (monoallelic; Infertility disorder, MONDO:0005047) PMID:38081819
- CCNB3: green, (biallelic; Recurrent pregnancy loss, susceptibility to, MONDO:0000144, CCNB3-related) PMID:35722368 PMID:32938693
- CCNP: green, (biallelic; Oocyte/zygote/embryo maturation arrest MONDO:0014769) PMID:41005306
- CDC20: green, (biallelic; Oocyte/zygote/embryo maturation arrest 14, MIM# 620276) PMID:32666501 PMID:33683667
- CDC25A: green, (monoallelic; Spermatogenic failure, MONDO:0004983, CDC25A-related) PMID:40342881 PMID:30009144
- CEP112: green, (biallelic; Spermatogenic failure 44, MIM#619044; Acephalic spermatozoa) PMID:39349455 PMID:31654588
- CEP131: green, (biallelic; Infertility disorder, MONDO:0005047, CEP131-related) PMID:42299473
- CFAP119: amber, (biallelic; Spermatogenic failure, MONDO:0004983, CCDC189-related) PMID:40759592 PMID:42290102
- CFAP206 (cilia and flagella associated protein 206): amber, (biallelic; Spermatogenic failure 102, MIM# 621387) PMID:34255152
- CFAP221: green, (biallelic; Ciliary dyskinesia, primary, 55, MIM# 279000) PMID:31636325 PMID:39362668
- CFAP251: green, (biallelic; spermatogenic failure MONDO:0004983) PMID:30122540 PMID:30122541
- CFAP263: amber, (biallelic; Infertility disorder, MONDO:0005047, CCDC113-related) PMID:41645397 PMID:41645397
- CFAP43 (cilia and flagella associated protein 43): green, (biallelic; Spermatogenic failure 19 MONDO:0054723) PMID:31884020 PMID:31004071
- CFAP44: green, (biallelic; spermatogenic failure MONDO:0004983) PMID:28552195 PMID:29277146
- CFAP47: green, (x-linked; Spermatogenic failure, X-linked, 3, MIM# 301059) PMID:33472045 PMID:39698362
- CFAP61: green, (biallelic; spermatogenic failure MONDO:0004983) PMID:36659204 PMID:34792097
- CFAP91: green, (biallelic; spermatogenic failure MONDO:0004983) PMID:32161152
- CFTR: green, (biallelic; Congenital bilateral absence of vas deferens, MIM# 277180) PMID:30214069 PMID:40169970
- CHEK1: green, (monoallelic; Oocyte/zygote/embryo maturation arrest 21, MIM# 620610) PMID:33953335 PMID:33948904
- CHRNA1: red, (biallelic; Multiple pterygium syndrome, lethal type, MIM# 253290) PMID:23037934 PMID:18252226
- CLPB: green, (biallelic; 3-methylglutaconic aciduria, type VII, with cataracts, neurologic involvement and neutropaenia, MIM# 616271; Primary ovarian insufficiency) PMID:36074910
- CLPP: green, (biallelic; Perrault syndrome 3, MIM# 614129) PMID:27087618 PMID:23541340
- CNTD1: red, (biallelic; Infertility disorder, MONDO:0005047, CNTD1-related) PMID:42339205 PMID:42221552
- CPEB1 (cytoplasmic polyadenylation element binding protein 1): amber, (monoallelic; Primary ovarian insufficiency, MONDO:0005387, CPEB1-related) PMID:21256485 PMID:27003306
- CT55: red, (x-linked; Spermatogenic failure MONDO:0004983) PMID:36481789
- CYP17A1: green, (biallelic; 17-alpha-hydroxylase/17,20-lyase deficiency, MIM# 202110)
- CYP19A1: green, (biallelic; Aromatase deficiency, MIM# 613546) PMID:32318648
- DAP3: green, (biallelic; Perrault syndrome 7, MIM# 621101) PMID:39701103
- DCAF17: green, (biallelic; Woodhouse-Sakati syndrome, MIM# 241080; Hypergonadotropic/ Hypogonadotropic Hypogonadism) PMID:33819414 PMID:27240811
- DDOST: amber, (biallelic; inherited oocyte maturation defect MONDO:0014769) PMID:41005306
- DDX3Y: green, (other; Azoospermia, MONDO:0100459, DDX3Y-related) PMID:36997603
- DHH: green, (biallelic; 46,XY gonadal dysgenesis-motor and sensory neuropathy syndrome, MONDO:0011766) PMID:25927242 PMID:28589169
- DIS3: amber, (biallelic; Infertility disorder, MONDO:0005047) PMID:39400047 PMID:36869713
- DLGAP5: green, (biallelic; Infertility disorder, MONDO:0005047, DLGAP5-related) PMID:40796344
- DMRT1: green, (monoallelic; Azoospermia, MONDO:0100459, DMRT1-related) PMID:40442410 PMID:39777458
- DNAAF1: green, (biallelic; Primary ciliary dyskinesia 13, #MIM 613193) PMID:19944400 PMID:19944405
- DNAAF4: green, (biallelic; Primary ciliary dyskinesia 25, MIM# 615482) PMID:23872636 PMID:37674365
- DNAH1: green, (biallelic; Spermatogenic failure 18, MONDO:0054615)
- DNAH10: green, (biallelic; Spermatogenic failure 56, MIM# 619515) PMID:34237282
- DNAH11: green, (biallelic; Ciliary dyskinesia, primary, 7, with or without situs inversus, # MIM 611884) PMID:39256880 PMID:32172300
- DNAH12: green, (biallelic; Spermatogenic failure 100, MIM#	621209) PMID:39071892 PMID:40146200
- DNAH2: green, (biallelic; Spermatogenic failure 45, MIM# 619094) PMID:30811583 PMID:32732226
- DNAH3: green, (biallelic; Male infertility, MONDO:0005372, DNAH3-related) PMID:39588341 PMID:39503742
- DNAH6: green, (biallelic; Spermatogenic failure, MONDO:0004983, DNAH6-related) PMID:37594300 PMID:39192248
- DNAH8 (dynein axonemal heavy chain 8): green, (biallelic; Spermatogenic failure 46, MONDO:0033673)
- DNAH9: green, (biallelic; Ciliary dyskinesia, primary, 40, MIM# 618300) PMID:30471717 PMID:30471718
- DNALI1: green, (biallelic; Spermatogenic failure, MONDO:0004983, DNALI1-related) PMID:40298292 PMID:38212584
- DND1: amber, (biallelic; Infertility disorder, MONDO:0005047, DND1-related) PMID:39999035 PMID:36807972
- DNHD1: green, (biallelic; Spermatogenic failure 65, MIM# 619712) PMID:34932939
- DPY19L2: green, (biallelic; Spermatogenic failure 9, MIM# 613958) PMID:15533374 PMID:21397064
- EIF2B2: green, (biallelic; Leukoencephalopathy with vanishing white matter 1, with or without ovarian failure, MIM# 603896) PMID:12707859 PMID:21484434
- EIF2B4: green, (biallelic; Ovarioleukodystrophy, MIM# 620314) PMID:11835386 PMID:12707859
- EIF2B5: green, (biallelic; Ovarioleukodystrophy, MIM# 620315) PMID:18005052
- EIF4ENIF1: green, (monoallelic; Primary ovarian insufficiency, MONDO:0005387, EIF4ENIF1-related) PMID:23902945 PMID:39827467
- ELL3: green, (monoallelic; Pregnancy loss, recurrent, susceptibility to, MONDO:0000144, ELL3-related) PMID:39820605
- ERCC6: green, (monoallelic; Premature ovarian failure 11, MIM# 616946) PMID:26218421 PMID:33109206
- ESR1: green, (biallelic; Estrogen resistance, MIM# 615363) PMID:8090165 PMID:23841731
- EXO1: green, (monoallelic; Primary ovarian failure, MONDO:0005387, EXO1-related) PMID:39595984 PMID:32772095
- FANCM: green, (biallelic; Premature ovarian failure 15, MIM# 618096; Spermatogenic failure 28, MIM# 618086) PMID:33036707 PMID:29231814
- FBXO43: green, (biallelic; Oocyte/zygote/embryo maturation arrest 12, MIM# 619697; Spermatogenic failure 64, MIM# 619696) PMID:34052850 PMID:30878252
- FGA: amber, (monoallelic; Recurrent pregnancy loss) PMID:29016666 PMID:34925444
- FGF8 (fibroblast growth factor 8): green, (monoallelic; Hypogonadotropic hypogonadism 6 with or without anosmia, MIM# 612702) PMID:20463092 PMID:18596921
- FGFR1: green, (monoallelic; Hypogonadotropic hypogonadism 2 with or without anosmia	, MIM#147950) PMID:28008864 PMID:26708526
- FIGLA: green, (both monoallelic and biallelic; Premature ovarian failure 6, MIM# 612310) PMID:18499083 PMID:29914564
- FKBP4: amber, (monoallelic; Recurrent pregnancy loss susceptibility, MONDO:0000144, FKBP4-related) PMID:31504499
- FKBP6: green, (biallelic; Spermatogenic failure 77, MIM# 620103) PMID:36150389
- FOXD1: green, (monoallelic; Recurrent pregnancy loss and repeated implantation failure susceptibility, MONDO:0000144, FOXD1-related) PMID:27805902 PMID:31395028
- FOXL2: green, (both monoallelic and biallelic; Premature ovarian failure 3, #MIM 608996) PMID:12149404 PMID:19429596
- FOXP3: green, (x-linked; X-linked immunodysregulation, polyendocrinopathy, and enteropathy, MIM# 304790) PMID:28833278 PMID:25546394
- FRAS1: amber, (biallelic; Fraser syndrome 1, MIM# 219000) PMID:33772059 PMID:32643034
- FSHB: green, (biallelic; Hypogonadotropic hypogonadism 24 without anosmia, MIM# 229070) PMID:8220432 PMID:8220432
- FSHR: green, (both monoallelic and biallelic; Ovarian dysgenesis 1, MIM# 233300; Ovarian hyperstimulation syndrome, MIM# 608115) PMID:7553856 PMID:9769327
- FSIP2: green, (biallelic; Spermatogenic failure 34, MIM#618153) PMID:30137358 PMID:40968718
- FTO: amber, (monoallelic; Infertility disorder, MONDO:0005047, FTO-related) PMID:42576609 PMID:37146971
- GALT: green, (biallelic; Galactosaemia, MIM# 230400; Premature ovarian failure) PMID:39440457 PMID:19733849
- GBE1 (1,4-alpha-glucan branching enzyme 1): amber, (biallelic; Glycogen storage disease IV, MIM# 232500) PMID:33772059 PMID:25489661
- GDF9: green, (biallelic; Premature ovarian failure 14, MIM# 618014) PMID:41783724 PMID:38942181
- GGN: green, (biallelic; Spermatogenic failure 69, MIM# 619826)
- GGPS1 (geranylgeranyl diphosphate synthase 1): green, (biallelic; Muscular dystrophy, congenital hearing loss, and ovarian insufficiency syndrome, MMIM#	619518) PMID:32399598 PMID:32403198
- GNRH1 (gonadotropin releasing hormone 1): green, (biallelic; Hypogonadotropic hypogonadism 12 with or without anosmia, MIM# 614841) PMID:19535795 PMID:19567835
- GNRHR: green, (biallelic; Hypogonadotropic hypogonadism 7 without anosmia, MIM#146110) PMID:28348023 PMID:9371856
- GPAT2: amber, (biallelic; GPAT2-related non obstructive azoospermia/extreme oligozoospermia due to spermatogenic failure MONDO:0100459) PMID:39122675
- H6PD: green, (biallelic; Cortisone reductase deficiency 1, MIM# 604931) PMID:12858176 PMID:18628520
- HARS2 (histidyl-tRNA synthetase 2, mitochondrial): green, (biallelic; Perrault syndrome 2, MIM# 614926) PMID:31449985 PMID:21464306
- HELB: amber, (monoallelic; Premature ovarian failure, MONDO:0019852, HELB-related) PMID:41212051
- HENMT1: green, (biallelic; Spermatogenic failure, MONDO:0004983, HENMT1-related) PMID:39318356 PMID:39120570
- HFM1: green, (both monoallelic and biallelic; Premature ovarian failure 9, MIM# 615724) PMID:24597873 PMID:31279343
- HIPK4: green, (monoallelic; Infertility disorder, MONDO:0005047, HIPK4-related) PMID:35931115
- HNRNPR: amber, (biallelic; Spermatogenic failure (MONDO:0004983), HNRNPR-related) PMID:41618099
- HROB: green, (biallelic; Ovarian dysgenesis 11, MIM# 620897) PMID:34707299 PMID:38105698
- HSD17B4: green, (biallelic; Perrault syndrome 1, #MIM 233400) PMID:20673864 PMID:28830375
- HSF2BP: green, (biallelic; Premature ovarian failure 19, OMIM#619245) PMID:32845237 PMID:35174157
- IKBKG: green, (x-linked; Incontinentia pigmenti, MIM# 308300)
- INCENP: amber, (biallelic; Oocyte/zygote/embryo maturation arrest MONDO:0014769, INCENP-related) PMID:41005306
- INSL3: green, (both monoallelic and biallelic; Cryptorchidism, MIM# 219050; Infertility disorder MONDO:0005047, INSL3-related) PMID:12601553 PMID:12970298
- IQCN (IQ motif containing N): green, (biallelic; Spermatogenic failure 78, #MIM 620170) PMID:36321563 PMID:39872118
- IQUB: amber, (biallelic; Spermatogenic failure, MONDO:0004983, IQUB-related) PMID:39849482 PMID:36355624
- ITPRID2: amber, (biallelic; ITPRID2-related severe asthenoteratozoospermia, globozoospermia and acrosome defects MONDO:0005372) PMID:41802982 PMID:35836265
- KASH5: green, (biallelic; Premature ovarian failure 22, MIM# 620548; Spermatogenic failure 88, MIM# 620547) PMID:29790874 PMID:35674372
- KCNU1: green, (biallelic; Spermatogenic failure 79, #MIM 620196) PMID:34980136 PMID:35551387
- KCTD19: green, (biallelic; Infertility disorder, MONDO:0005047, KCTD19-related) PMID:37192818 PMID:37485353
- KHDC3L: green, (biallelic; Recurrent hydatidiform mole 2, MIM# 614293) PMID:21885028 PMID:19246479
- KIF14: red, (biallelic; Meckel syndrome 12, MIM# 616258) PMID:24128419 PMID:30388224
- KIF6: red, (biallelic; Infertility disorder, MONDO:0005047, KIF6-related) PMID:42348434
- KISS1R: green, (biallelic; Hypogonadotropic hypogonadism 8 with or without anosmia, MIM# 614837) PMID:23349759 PMID:22619348
- KPNA7: amber, (biallelic; Oocyte/zygote/embryo maturation arrest 17, #MIM 620319) PMID:36647821
- LARS2: green, (biallelic; Perrault syndrome 4, MIM# 615300) PMID:23541342 PMID:26657938
- LHB: green, (biallelic; Hypogonadotropic hypogonadism 23 with or without anosmia, MIM# 228300) PMID:1727547 PMID:12189497
- LHCGR: green, (biallelic; Luteinizing hormone resistance, female/ Leydig cell hypoplasia with pseudohermaphroditism/ Leydig cell hypoplasia with hypergonadotropic hypogonadism, MIM# 2383) PMID:39162678
- LHX8: green, (monoallelic; Inherited premature ovarian failure, MONDO:0019852, LHX8-related) PMID:27603904 PMID:34095689
- LMNA: green, (monoallelic; Laminopathy; Female infertility, premature ovarian insufficiency) PMID:18364375 PMID:19283854
- LRGUK: amber, (biallelic; Infertility disorder, MONDO:0005047, LRGUK-related) PMID:42493466 PMID:38884051

Panel: Infertility and Recurrent Pregnancy Loss
Recurrent pregnancy loss (RPL) and infertility are genetically heterogeneous and overlapping conditions that contribute significantly to adverse reproductive outcomes. This panel has been developed to address the lack of a dedicated diagnostic gene panel specifically targeting recurrent pregnancy loss and/or infertility. This panel includes genes associated with a broad spectrum of male and female infertility phenotypes, as well as those implicated in recurrent pregnancy loss (RPL). For male infertility, it covers genes involved in spermatogenic failure and fertilization defects. For female infertility, it includes genes associated with primary ovarian insufficiency/failure and ovarian dysgenesis. This panel also includes genes associated with infertility phenotypes that affect both sexes, such as hypogonadotropic hypogonadism, gonadal dysgenesis, Persistent Mullerian duct syndrome, and primary ciliary dyskinesia. Genes associated with RPL primarily involve in oocyte, zygote, and embryo maturation arrest (OZEMA), as well as defective implantation and placentation. Sources used to generate this panel includes literature review and publicly available databases (e.g., OMIM, FeRGI database, Intolerome Gene List). Please also consider the Fetal anomalies panel where appropriate, particularly in cases of pregnancy losses occurring beyond 20 weeks’ gestation. We would like to thank Jasmine Chew (University of Western Australia), Prof Gina Ravenscroft (Harry Perkins Institute of Medical Research), Dr Harmony Clayton (PathWest Laboratory Medicine, Perth) and Audrey Rick (Harry Perkins Institute of Medical Research) for the development of this panel.
